Phenotype: abnormal craniofacial morphology
Species: Mus musculus
Database: Mouse Genome Informatics, Mammalian Phenotype annotations of single-gene genotypes
Description: any structural anomaly of the face or head affecting appearance
Identifier: MP:0000428
Parent terms: is a craniofacial phenotype
Child terms with annotated genes: abnormal craniofacial bone morphology (934); abnormal outer ear morphology (150); abnormal facial morphology (1128); abnormal craniofacial development (443); abnormal head shape (137)
Further genes annotated only to more specific terms: 1371

Genes whose perturbation gives this phenotype (229):
- Ubxn7: Ubxn7<tm1b(EUCOMM)Wtsi>/Ubxn7<tm1b(EUCOMM)Wtsi>
- Mmachc (methylmalonic aciduria cblC type, with homocystinuria): Mmachc<tm1.1(NCOM)Mfgc>/Mmachc<tm1.1(NCOM)Mfgc> PMID:32941884; Mmachc<em1.1Poche>/Mmachc<em1.1Poche> PMID:32941884
- Ncor2: Ncor2<em1(IMPC)Mbp>/Ncor2<em1(IMPC)Mbp>
- Stk36: Stk36<tm1Lex>/Stk36<tm1Lex> PMID:21746835
- l11Jus52: l11Jus52/l11Jus52 PMID:12955145
- Col27a1: Col27a1<em1(IMPC)Mbp>/Col27a1<em1(IMPC)Mbp>
- Mmp14: Mmp14<tm1Ktry>/Mmp14<tm1Ktry> PMID:10737763
- Fkbp10: Fkbp10<tm2a(EUCOMM)Wtsi>/Fkbp10<tm2a(EUCOMM)Wtsi> PMID:24777781
- Thap11: Thap11<em1Poche>/Thap11<em1Poche> PMID:35013307
- Itgb1: Itgb1<tm1Ehi>/Itgb1<tm1Ehi> PMID:11980921; Itgb1<tm2Son>/Itgb1<tm2Son> PMID:12620989
- gpg4: gpg4/gpg4 PMID:19235720
- Apaf1: Apaf1<tm1Mak>/Apaf1<tm1Mak> PMID:9753321; Apaf1<fog>/Apaf1<ytj> PMID:23892366; Apaf1<ytj>/Apaf1<ytj> PMID:23892366
- crf17: crf17/crf17 PMID:12955145
- Nosip: Nosip<Gt(OST138992)Lex>/Nosip<Gt(OST138992)Lex> PMID:25546391
- Pdpk1: Pdpk1<tm1Bcol>/Pdpk1<tm1Bcol> PMID:16219676
- Mllt10: Mllt10<em1(IMPC)Mbp>/Mllt10<em1(IMPC)Mbp>
- Acvr2a: Acvr2a<tm1.1(KOMP)Vlcg>/Acvr2a<tm1.1(KOMP)Vlcg>
- Lrp1 (low density lipoprotein receptor-related protein 1): Lrp1<tm1.1(KOMP)Wtsi>/Lrp1<tm1.1(KOMP)Wtsi>
- Snx3: Snx3<tm1.1(KOMP)Vlcg>/Snx3<tm1.1(KOMP)Vlcg>
- Robo1: Robo1<b2b872Clo>/Robo1<b2b872Clo> PMID:28592524
- Aff4: Aff4<em1(IMPC)Mbp>/Aff4<em1(IMPC)Mbp>
- Fgfr3: Fgfr3<tm1Aomw>/Fgfr3<tm1Aomw> PMID:19086028; Fgfr3<tm1.1Aomw>/Fgfr3<tm1.1Aomw> PMID:18818193; Fgfr3<tm1.1Aomw>/Fgfr3<+> PMID:18818193
- Nog: Nog<tm1Amc>/Nog<tm1Amc> PMID:16712836
- nur3: nur3/nur3 PMID:12955145
- Wdfy3: Wdfy3<em1(IMPC)Mbp>/Wdfy3<em1(IMPC)Mbp>
- Anapc15: Anapc15<tm1.1(KOMP)Vlcg>/Anapc15<tm1.1(KOMP)Vlcg>
- Itga4: Itga4<tm1Hyn>/Itga4<tm1Hyn> PMID:7539359
- Inpp5e: Inpp5e<tm1.1(KOMP)Vlcg>/Inpp5e<tm1.1(KOMP)Vlcg>
- Aktip: Aktip<tm1a(EUCOMM)Hmgu>/Aktip<tm1a(EUCOMM)Hmgu> PMID:29635765
- Pygo2: Pygo2<tm1b(EUCOMM)Wtsi>/Pygo2<tm1b(EUCOMM)Wtsi>
- Ttc21b: Ttc21b<aln>/Ttc21b<aln> PMID:11818962
- Akap6: Akap6<tm1Jsco>/Akap6<tm1Jsco> PMID:16337591
- Carm1: Carm1<m9Bei>/Carm1<m9Bei> PMID:23968836; Carm1<m9Bei>/Carm1<m9Bei> PMID:35736367
- Fgd1: Fgd1<em1(IMPC)Tcp>/Y; Fgd1<em1(IMPC)Tcp>/Fgd1<+>
- Dnmt3b: Dnmt3b<em1(IMPC)Mbp>/Dnmt3b<em1(IMPC)Mbp>
- f11ex: f11ex/f11ex PMID:15755804
- Mbd6: Mbd6<tm1.1(KOMP)Vlcg>/Mbd6<tm1.1(KOMP)Vlcg>
- Sumf1: Sumf1<Gt(RST760)Byg>/Sumf1<Gt(RST760)Byg> PMID:17360554
- Mks1: Mks1<hlb614>/Mks1<hlb614> PMID:21045211
- Ptch1: Ptch1<tm1.1Bjw>/Ptch1<tm1.1Bjw> PMID:12872247; Ptch1<dl>/Ptch1<tm1Mps> PMID:23897749
- Tm2d2 (TM2 domain containing 2): Tm2d2<em1(IMPC)Bay>/Tm2d2<em1(IMPC)Bay>
- Gdf11: Gdf11<tm2b(EUCOMM)Hmgu>/Gdf11<tm2b(EUCOMM)Hmgu>
- Twsg1: Twsg1<tm1.1Mboc>/Twsg1<tm1.1Mboc> PMID:15013800
- crf18: crf18/crf18 PMID:12955145
- Tcof1: Tcof1<tm1Mjd>/Tcof1<+> PMID:10888597; Tcof1<tm1Mjd>/Tcof1<+> PMID:16938878
- lgl: lgl/lgl PMID:3406741
- Togaram1: Togaram1<em1(IMPC)J>/Togaram1<em1(IMPC)J>
- Ccdc186: Ccdc186<em1(IMPC)Mbp>/Ccdc186<em1(IMPC)Mbp>
- Bhv11: Bhv11/Bhv11<+>
- Dlg1: Dlg1<tm1.2Agri>/Dlg1<tm1.2Agri> PMID:19623611
- Tmem107: Tmem107<tm1Lex>/Tmem107<tm1Lex> PMID:28954202
- Gena359: Gena359/Gena359<+>
- crf14: crf14/crf14 PMID:12955145
- Anp32b: Anp32b<tm1Mak>/Anp32b<tm1Mak> PMID:21636789
- Idua: Idua<tm1Efn>/Idua<tm1Efn> PMID:15111796
- Rab34: Rab34<tm1b(EUCOMM)Hmgu>/Rab34<tm1b(EUCOMM)Hmgu>
- Mtf1: Mtf1<tm1b(KOMP)Wtsi>/Mtf1<tm1b(KOMP)Wtsi>
- Pax6: Pax6<3Neu>/Pax6<3Neu> PMID:11779807; Pax6<7Neu>/Pax6<7Neu> PMID:11779807; Pax6<6Neu>/Pax6<6Neu> PMID:11779807; 6 more
- Elovl4: Elovl4<tm2b(EUCOMM)Hmgu>/Elovl4<tm2b(EUCOMM)Hmgu>
- Ybx1: Ybx1<tm1Ley>/Ybx1<tm1Ley> PMID:15899865
- Sp8: Sp8<tm1Smb>/Sp8<tm1Smb> PMID:14526104
- Jun (Jun proto-oncogene, AP-1 transcription factor subunit): Jun<em1(IMPC)Mbp>/Jun<+>
- Lhx3: Lhx3<tm1.1Sjr>/Lhx3<tm1.1Sjr> PMID:21149718
- Shh: Shh<tm1Chg>/Shh<tm1Chg> PMID:8837770; Shh<tm3(cre)Chg>/Shh<tm3(cre)Chg> PMID:20400693
- Tmem131: Tmem131<em1(IMPC)J>/Tmem131<em1(IMPC)J>
- Six1: Six1<em1(IMPC)Mbp>/Six1<em1(IMPC)Mbp>
- Bloc1s2: Bloc1s2<tm1.1(KOMP)Mbp>/Bloc1s2<tm1.1(KOMP)Mbp>; Bloc1s2<tm1Wli>/Bloc1s2<tm1Wli> PMID:27719760
- L3mbtl3 (L3MBTL3 histone methyl-lysine binding protein): L3mbtl3<em2(IMPC)Tcp>/L3mbtl3<em2(IMPC)Tcp>
- Flvcr1: Flvcr1<tm1.1Jlab>/Flvcr1<tm1.1Jlab> PMID:18258918
- Bbox1: Bbox1<tm1b(KOMP)Wtsi>/Bbox1<tm1b(KOMP)Wtsi>
- Smad2: Smad2<tm2Enl>/Smad2<+> PMID:9655392; Smad2<tm1Enl>/Smad2<+> PMID:9655392
- Krt14: Krt14<tm1.1(KOMP)Vlcg>/Krt14<tm1.1(KOMP)Vlcg>
- Brd2: H2-Oa/Brd2<Tg(otx2-lacZ)F5pImat>/H2-Oa/Brd2<Tg(otx2-lacZ)F5pImat> PMID:22885183
- Vangl2: Vangl2<em1(IMPC)Mbp>/Vangl2<em1(IMPC)Mbp>
- Ednra: Ednra<tm1b(EUCOMM)Hmgu>/Ednra<tm1b(EUCOMM)Hmgu>
- Smc3: Smc3<tm1a(EUCOMM)Wtsi>/Smc3<+> PMID:23870131
- gem224: gem224/gem224
- crf13: crf13/crf13 PMID:12955145
- Lrrc8a: Lrrc8a<tm1.1(KOMP)Vlcg>/Lrrc8a<tm1.1(KOMP)Vlcg>
- Slc13a4: Slc13a4<tm1a(EUCOMM)Wtsi>/Slc13a4<tm1a(EUCOMM)Wtsi> PMID:26292834
- b2b1709Clo: b2b1709Clo/b2b1709Clo
- Atmin: Atmin<gpg6>/Atmin<gpg6> PMID:19235720; Atmin<tm1.1Axbe>/Atmin<tm1.1Axbe> PMID:20889973
- Loxl3: Loxl3<tm1.1Jgao>/Loxl3<tm1.1Jgao> PMID:26307084
- Mettl4: Mettl4<em1Dfel>/Mettl4<em1Dfel> PMID:30982744
- Fanci (Fanconi anemia, complementation group I): Fanci<tm1.1Itl>/Fanci<tm1.1Itl> PMID:31219578
- Gtf2ird1: Gtf2ird1<Gt(XE465)Byg>/Gtf2ird1<+> PMID:19109438
- crf16: crf16/crf16 PMID:12955145
- Ldb1: Ldb1<tm1Lmgd>/Ldb1<tm1Lmgd> PMID:12490556
- Pkdcc: Pkdcc<tm1.1Mask>/Pkdcc<tm1.1Mask> PMID:19465597; Pkdcc<em1(IMPC)Mbp>/Pkdcc<em1(IMPC)Mbp>
- Sirt1: Sirt1<tm2.1Mcby>/Sirt1<tm2.1Mcby> PMID:28273169
- Gorab: Gorab<Gt(XG183)Byg>/Gorab<Gt(XG183)Byg> PMID:26967474
- mpc290H: mpc290H/mpc290H PMID:27534441
- Grhl2: Grhl2<em1(IMPC)Mbp>/Grhl2<em1(IMPC)Mbp>
- Cand1: Cand1<em1(IMPC)Mbp>/Cand1<em1(IMPC)Mbp>
- ocd: ocd/ocd PMID:2013688
- Mecom: Mecom<Jbo>/Mecom<+>
- Fuz: Fuz<Gt(OSTGST001398)Lex>/Fuz<Gt(OSTGST001398)Lex> PMID:19767740; Fuz<Gt(OSTGST001398)Lex>/Fuz<Gt(OSTGST001398)Lex> PMID:21935430; Fuz<em1(IMPC)Mbp>/Fuz<em1(IMPC)Mbp>
- Pfdn5: Pfdn5<tm1b(EUCOMM)Wtsi>/Pfdn5<tm1b(EUCOMM)Wtsi>
- Hoxa2: Hoxa2<tm1.2Fmr>/Hoxa2<tm1.2Fmr> PMID:11857791; Hoxa2<tm2Fmr>/Hoxa2<tm2Fmr> PMID:11857792; Hoxa2<tm2.1Fmr>/Hoxa2<tm2.1Fmr> PMID:11857792
- Hacd1: Hacd1<em1(IMPC)Mbp>/Hacd1<em1(IMPC)Mbp>
- Satb2: Satb2<em3(IMPC)Tcp>/Satb2<em3(IMPC)Tcp>
- l4Jus30: l4Jus30/l4Jus30 PMID:19267930
- Bmp7: Bmp7<tm1.2Dgra>/Bmp7<tm1.2Dgra> PMID:19127565
- Atp13a1: Atp13a1<em1(IMPC)Tcp>/Atp13a1<em1(IMPC)Tcp>; Atp13a1<em1(IMPC)Tcp>/Atp13a1<+>
- Ahdc1: Ahdc1<em#Oro>/? PMID:35585237
- Hspg2: Hspg2<tm1Nid>/Hspg2<tm1Nid> PMID:10545953
- Lgi4: Lgi4<tm1.1(KOMP)Vlcg>/Lgi4<tm1.1(KOMP)Vlcg>
- sho: sho/sho PMID:13893329
- exma (exencephaly and severe microphthalmia/anophthalmia): exma/Y PMID:11956759
- Igf2r: Igf2r<tm1Wag>/Igf2r<+> PMID:7984240
- Fgfr2: Fgfr2<m1Sgg>/Fgfr2<+> PMID:20503384; Fgfr2<tm3.1Cxd>/Fgfr2<+> PMID:18242159
- Otx2: Otx2<tm1Sia>/Otx2<+> PMID:11493561; Otx2<tm9Asim>/Otx2<tm9Asim> PMID:19615442
- Prtg: Prtg<tm1.1Mjfn>/Prtg<tm1.1Mjfn> PMID:23744351
- Gpr161: Gpr161<tm1Lex>/Gpr161<tm1Lex> PMID:23332756
- Cep135: Cep135<em1(IMPC)J>/Cep135<em1(IMPC)J>
- Xrcc2: Xrcc2<tm1Jtk>/Xrcc2<tm1Jtk> PMID:11118202
- Trip11: Trip11<Gt(AJ0490)Wtsi>/Trip11<Gt(AJ0490)Wtsi> PMID:19112494
- Fgf8: Fgf8<tm1Mrc>/Fgf8<tm3Mrc> PMID:14623825
- Laptm4b: Laptm4b<tm1e.1(KOMP)Wtsi>/Laptm4b<tm1e.1(KOMP)Wtsi>
- Pole4: Pole4<tm1(KOMP)Vlcg>/Pole4<tm1(KOMP)Vlcg> PMID:29754823
- Twist2: Twist2<tm1(cre)Dor>/Twist2<tm1(cre)Dor> PMID:20691403
- gpg3: gpg3/gpg3 PMID:19235720
- Nek1: Nek1<kat>/Nek1<kat> PMID:10589692; Nek1<kat-2J>/Nek1<kat-2J> PMID:9070925
- gpg1: gpg1/gpg1 PMID:19235720
- Crebbp: Crebbp<tm1Dli>/Crebbp<+> PMID:10673499; Crebbp<tm2Pkb>/Crebbp<tm2Pkb> PMID:16237459
- Mettl5: Mettl5<em1Schne>/Mettl5<em1Schne> PMID:32217665
- Ranbp1: Ranbp1<tm1b(KOMP)Wtsi>/Ranbp1<tm1b(KOMP)Wtsi>
- Rdh10: Rdh10<trex>/Rdh10<trex> PMID:17473173; Rdh10<m366Asp>/Rdh10<m366Asp> PMID:19879845
- Nabp2: Nabp2<tm1.2Kkha>/Nabp2<tm1.2Kkha> PMID:23408915; Nabp2<tm1b(KOMP)Wtsi>/Nabp2<tm1b(KOMP)Wtsi>
- Slc25a32: Slc25a32<Gt(IST11480G10)Tigm>/Slc25a32<Gt(IST11480G10)Tigm> PMID:29666258
- Psat1: Psat1<tm1a(KOMP)Wtsi>/Psat1<tm1a(KOMP)Wtsi> PMID:23870131
- Fbln5: Fbln5<tm1Krc>/Fbln5<tm1Krc> PMID:11805835
- Ror2: Ror2<em1(IMPC)Mbp>/Ror2<em1(IMPC)Mbp>
- Gtf2i: Gtf2i<Gt(XE029)Byg>/Gtf2i<+> PMID:19109438; Gtf2i<tm1Vcam>/Gtf2i<tm1Vcam> PMID:20403157
- Dpf2: Dpf2<tm1b(EUCOMM)Hmgu>/Dpf2<tm1b(EUCOMM)Hmgu>
- Gsc: Gsc<tm1Bhr>/Gsc<tm1Bhr> PMID:7555726
- Cyp26b1: Cyp26b1<tm1.1Ptk>/Cyp26b1<tm1.1Ptk> PMID:17584971
- gpg2: gpg2/gpg2 PMID:19235720
- Scrib: Scrib<tm1b(NCOM)Mfgc>/Scrib<tm1b(NCOM)Mfgc>
- Csgalnact1: Csgalnact1<tm1.1Migar>/Csgalnact1<tm1.1Migar> PMID:30459452
- l11Jus53: l11Jus53/l11Jus53 PMID:12955145
- Pccb: Pccb<tm1.1(KOMP)Vlcg>/Pccb<tm1.1(KOMP)Vlcg>
- Tmem132a: Tmem132a<tm1b(KOMP)Wtsi>/Tmem132a<tm1b(KOMP)Wtsi>
- Aff3: Aff3<em1Andg>/Aff3<em1Andg> PMID:33961779
- Pign: Pign<em1(IMPC)Mbp>/Pign<em1(IMPC)Mbp>
- Rgl1: Rgl1<em1(IMPC)Mbp>/Rgl1<em1(IMPC)Mbp>
- Ccbe1: Ccbe1<em1(IMPC)Mbp>/Ccbe1<em1(IMPC)Mbp>
- Creld1: Creld1<tm1.1Chlm>/Creld1<tm1.1Chlm> PMID:25328912
- Hand1 (heart and neural crest derivatives expressed 1): Hand1<tm2.1(Hand1)Abfi>/Hand1<tm2.1(Hand1)Abfi> PMID:20737509; Hand1<tm1Jcc>/Hand1<tm2.1Jcc> PMID:23911935; Hand1<tm2.1Jcc>/Hand1<+> PMID:23911935; 1 more
- dmpy: dmpy/dmpy PMID:7328306
- Slc25a1 (solute carrier family 25 (mitochondrial carrier, citrate transporter), member 1): Slc25a1<tm1b(EUCOMM)Wtsi>/Slc25a1<tm1b(EUCOMM)Wtsi>
- Mthfd2: Mthfd2<tm1b(EUCOMM)Wtsi>/Mthfd2<tm1b(EUCOMM)Wtsi>
- Spgl: Spgl/Spgl
- Mta2: Mta2<tm1.1Yzha>/Mta2<tm1.1Yzha> PMID:18353770
- Med13l: Med13l<em1(IMPC)Mbp>/Med13l<em1(IMPC)Mbp>
- Dhrs3: Dhrs3<tm1Lex>/Dhrs3<tm1Lex> PMID:24005908
- Adamts6: Adamts6<em1(IMPC)Mbp>/Adamts6<em1(IMPC)Mbp>; Adamts6<em1(IMPC)Mbp>/Adamts6<+>
- Gli3: Gli3<TgBR>/Gli3<TgBR> PMID:12112872
- Nxn: Nxn<tm1b(EUCOMM)Wtsi>/Nxn<tm1b(EUCOMM)Wtsi>
- Nono: Nono<Gt(YHA266)Byg>/Y PMID:31634484
- Psph: Psph<tm1.1(KOMP)Vlcg>/Psph<tm1.1(KOMP)Vlcg>
- Gjb3: Gjb3<tm1.1(KOMP)Vlcg>/Gjb3<tm1.1(KOMP)Vlcg>
- Calu: Calu<em1(IMPC)Tcp>/Calu<em1(IMPC)Tcp>
- Frem1: Frem1<crf11>/Frem1<crf11> PMID:12955145; Frem1<bat>/Frem1<bat> PMID:21931569
- Crkl: Crkl<tm1Imo>/Crkl<tm1Imo> PMID:11242111; Crkl<snoopy>/Crkl<snoopy> PMID:25565927
- Itga3: Itga3<em1(IMPC)Mbp>/Itga3<em1(IMPC)Mbp>
- Tbx15: Tbx15<tm1Apr>/Tbx15<tm1Apr> PMID:14737183
- Opa1: Opa1<lilr3>/Opa1<lilr3> PMID:20652258
- Cdon: Cdon<tm1Rsk>/Cdon<tm1Rsk> PMID:12620190; Cdon<tm2Rsk>/Cdon<tm2Rsk> PMID:12620190
- l4Jus28: l4Jus28/l4Jus28 PMID:19267930
- Arb2a: Arb2a<Tg(Tyr)TpNpin>/Arb2a<Tg(Tyr)TpNpin> PMID:29311329
- gpg5: gpg5/gpg5 PMID:19235720
- Ltbp3: Ltbp3<m1Btlr>/Ltbp3<m1Btlr>
- Top2b: Top2b<em1(IMPC)Mbp>/Top2b<em1(IMPC)Mbp>
- Npr2: Npr2<cn>/Npr2<cn> PMID:5713631
- Lef1: Lef1<tm1.1(KOMP)Vlcg>/Lef1<tm1.1(KOMP)Vlcg>
- Hat1: Hat1<tm1.1Mrpa>/Hat1<tm1.1Mrpa> PMID:23754951
- Hnrnph2: Hnrnph2<em1(IMPC)J>/Hnrnph2<em1(IMPC)J> PMID:37463454; Hnrnph2<em3Jpat>/Y PMID:37463454; Hnrnph2<em2Jpat>/Y PMID:37463454; 2 more
- Uggt1: Uggt1<em1(IMPC)Mbp>/Uggt1<em1(IMPC)Mbp>
- Actg1: Actg1<tm1.1(KOMP)Vlcg>/Actg1<tm1.1(KOMP)Vlcg>
- Tulp3: Tulp3<tm1b(EUCOMM)Hmgu>/Tulp3<tm1b(EUCOMM)Hmgu> PMID:30799240
- Fgfr1op2 (FGFR1 oncogene partner 2): Fgfr1op2<em1(IMPC)Mbp>/Fgfr1op2<em1(IMPC)Mbp>
- Cep97: Cep97<tm1.1(KOMP)Vlcg>/Cep97<tm1.1(KOMP)Vlcg>
- Sptbn1: Sptbn1<tm1Mish>/Sptbn1<tm1Mish> PMID:12543979
- Fig4: Fig4<plt1>/Fig4<plt1> PMID:23623387
- Hoxb1: Hoxb1<tm3Mrc>/Hoxb1<tm3Mrc> PMID:10529420; Hoxb1<tm1(cre)Og>/Hoxb1<tm1(cre)Og> PMID:15861402
- Dlg5: Dlg5<tm1b(EUCOMM)Wtsi>/Dlg5<tm1b(EUCOMM)Wtsi>
- Esrp1: Esrp1<em1(IMPC)Mbp>/Esrp1<em1(IMPC)Mbp>
- Trp63 (transformation related protein 63): Trp63<tm1Fmc>/Trp63<tm1Fmc> PMID:12368184; Trp63<tm2Brd>/Trp63<tm2Brd> PMID:16107615; Trp63<tm1Aam>/Trp63<tm1Aam> PMID:18326838; 2 more
- Cecr2: Cecr2<tm2b(EUCOMM)Hmgu>/Cecr2<tm2b(EUCOMM)Hmgu>
- Sox3: Sox3<tm1Rlb>/Sox3<+> PMID:14981518; Sox3<tm1Rlb>/Y PMID:14981518
- Wdr11: Wdr11<Gt(Ayu21-KBW205)Imeg>/Wdr11<Gt(Ayu21-KBW205)Imeg> PMID:29263200
- Lrig3: Lrig3<Gt(LST016)Byg>/Lrig3<Gt(LST016)Byg> PMID:19004851; Lrig3<tm1.1Good>/Lrig3<tm1.1Good> PMID:19004851
- Ift172: Ift172<avc1>/Ift172<wim> PMID:21653639
- Six3: Six3<tm1Gco>/Six3<tm1Gco> PMID:12569128
- Kat6a: Kat6a<tm1Avo>/Kat6a<tm1Avo> PMID:16651658; Kat6a<tm2.2Avo>/Kat6a<+> PMID:22921202
- Dync2h1: Dync2h1<b2b414Clo>/Dync2h1<b2b414Clo>
- Sptan1: Sptan1<Gt(RRQ171)Byg>/Sptan1<Gt(RRQ171)Byg> PMID:22159418; Sptan1<em1(IMPC)Mbp>/Sptan1<em1(IMPC)Mbp>
- Dzip1l: Dzip1l<em1(IMPC)J>/Dzip1l<em1(IMPC)J>
- Diaph3: Diaph3<tm1b(KOMP)Mbp>/Diaph3<tm1b(KOMP)Mbp>
- Irx1: Irx1<tm1.1(KOMP)Vlcg>/Irx1<tm1.1(KOMP)Vlcg>
- Specc1l: Specc1l<Gt(DTM096)Byg>/Specc1l<+> PMID:26787558; Specc1l<Gt(RRH048)Byg>/Specc1l<+> PMID:26787558
- H2-Oa: H2-Oa/Brd2<Tg(otx2-lacZ)F5pImat>/H2-Oa/Brd2<Tg(otx2-lacZ)F5pImat> PMID:22885183
- Sh3pxd2b: Sh3pxd2b<Gt(GST_1527_E5)Lex>/Sh3pxd2b<Gt(GST_1527_E5)Lex> PMID:20137777; Sh3pxd2b<tm1.1Arte>/Sh3pxd2b<tm1.1Arte> PMID:27711054
- Fgfr1: Fgfr1<tm1.1Upir>/Fgfr1<tm1.1Upir> PMID:12194867
- Sufu: Sufu<rgsc2062>/Sufu<rgsc2062> PMID:25760946
- Edn1 (endothelin 1): Edn1<tm1.1Ywa>/Edn1<tm1.1Ywa> PMID:20516397
- B3glct: B3glct<tm1d(KOMP)Wtsi>/B3glct<tm1d(KOMP)Wtsi> PMID:31600785
- Hesx1: Hesx1<tm1Icar>/Hesx1<tm1Icar> PMID:9620767; Hesx1<tm1Icar>/Hesx1<+> PMID:9620767; Hesx1<tm2Jpmb>/Hesx1<tm2Jpmb> PMID:19093031
- Gba1: Gba1<em1(IMPC)H>/Gba1<em1(IMPC)H>
- Kcnh2: Kcnh2<tm1.1Hjd>/Kcnh2<tm1.1Hjd> PMID:18948620
- Dbf: Dbf/Dbf<+> PMID:9758139
- Hmox1: Hmox1<em1(IMPC)Mbp>/Hmox1<em1(IMPC)Mbp>
- Ift140: Ift140<cauli>/Ift140<cauli> PMID:23469164
- m1Anu: m1Anu/m1Anu PMID:23469164
- Ryk: Ryk<em1(IMPC)Mbp>/Ryk<em1(IMPC)Mbp>
- Lpar1: Lpar1<tm1Mcox>/Lpar1<tm1Mcox> PMID:14697676
- Sos1: Sos1<tm1.2Rak>/Sos1<tm1.2Rak> PMID:21041952; Sos1<tm1.2Rak>/Sos1<+> PMID:21041952
- B9d1: B9d1<tm1d(EUCOMM)Wtsi>/B9d1<tm1d(EUCOMM)Wtsi> PMID:21763481
- crf5: crf5/crf5 PMID:12955145
- Slc39a2: Slc39a2<tm1Gka>/Slc39a2<tm1Gka> PMID:17506078
- Porcn: Porcn<tm1.1Lcm>/Porcn<tm1.2Lcm> PMID:25451153; Porcn<tm1.2Lcm>/Porcn<tm1.2Lcm> PMID:25451153
- Prkar1a: Prkar1a<tm1.1Geno>/Prkar1a<+> PMID:27589370
- Asxl1: Asxl1<tm1.2Iaai>/Asxl1<+> PMID:24218140
- l11Jus54: l11Jus54/l11Jus54 PMID:12955145
- Nedd4: Nedd4<Gt(XA209)Byg>/Nedd4<Gt(XA209)Byg> PMID:24080509
- l11Jus55: l11Jus55/l11Jus55 PMID:12955145
- Snx27: Snx27<tm1b(KOMP)Wtsi>/Snx27<tm1b(KOMP)Wtsi>
- G3bp1: G3bp1<tm1Tazi>/G3bp1<tm1Tazi> PMID:16166649
